periodontal disease
Rattus norvegicus, Alliance of Genome Resources disease annotations

A mouth disease that is relating to or affecting the structures surrounding and supporting the teeth.

Identifier: DOID:3388
Synonyms: disease of supporting structures of teeth; parodontoses; parodontosis; periodontal diseases; periodontium disorder; pyorrhea alveolaris
Parent terms: is a mouth disease
Child terms with annotated genes: Kindler syndrome (3); peri-implant disease (6); gingival disease (9); Papillon-Lefevre disease (1); periodontitis (82); Periapical Diseases (11)
Evidence codes: IEA electronic annotation; IEP expression pattern; IMP mutant phenotype

Associated genes (20):
- Brinp3 (BMP/retinoic acid inducible neural specific 3): marker via orthology, IEA based on BRINP3 (Hsa)
- Ccl12 (C-C motif chemokine ligand 12): marker via orthology, IEA based on CCL2 (Hsa), CCL7 (Hsa)
- Ccl2 (C-C motif chemokine ligand 2): marker via orthology, IEA based on CCL2 (Hsa)
- Ccl7 (C-C motif chemokine ligand 7): marker via orthology, IEA based on CCL7 (Hsa)
- Ccr2 (C-C motif chemokine receptor 2): marker via orthology, IEA based on CCR2 (Hsa)
- Cd40lg (CD40 ligand): marker, IEP PMID:20618701
- Cd80 (Cd80 molecule): implicated, IMP PMID:10657664
- Cx3cl1 (C-X3-C motif chemokine ligand 1): marker, IEP PMID:23829599
- Dspp (dentin sialophosphoprotein): implicated via orthology, IEA based on Dspp (Mmu)
- Il15 (interleukin 15): marker, IEP PMID:20618701
- Il16 (interleukin 16): marker, IEP PMID:20618701
- Il17a (interleukin 17A): marker, IEP PMID:21826658
- Il19 (interleukin 19): marker, IEP PMID:20618701
- Il21 (interleukin 21): marker, IEP PMID:20618701
- Il24 (interleukin 24): marker, IEP PMID:20618701
- Il6 (interleukin 6): implicated via orthology, IEA based on IL6 (Hsa)
- Il7 (interleukin 7): marker, IEP PMID:20618701
- Pdgfb (platelet derived growth factor subunit B): marker, IEP PMID:17509411
- Tnfrsf11b (TNF receptor superfamily member 11B): marker, IEP PMID:21793936
- Vegfa (vascular endothelial growth factor A): marker, IEP PMID:22716278

Further genes annotated to more specific terms (83):
Adrb1, Ager, App, C1r, C1s, Ccr3, Cd14, Cd274, Ciita, Cldn1, Col1a1, Crp, Ctsc, Cxcl12, Cxcl2, Cxcr2, Cxcr4, Cyp1a1, Dab2ip, Dsc1, Dsg1, Elane, Esr1, Fermt1, Fermt2,
Fermt3, Fmod, Gnrh1, Gstm1, Gstm2, Gstt1, Hmgb1, Ifngr1, Il10, Il1a, Il1b, Il1r2, Il1rl1, Il1rn, Il2, Il33, Itgb2, Kcnk1, Lbp, LOC100911252, Ltc4s, Met, Mir143, Mir155, Mme,
Mmp1, Mmp13, Mmp1b, Mmp2, Mmp3, Mmp9, Nampt, Nes, Ntrk1, Pdcd1, Postn, Ppara, Ppia, Ppial4d, Ppp1cb, Rac2, Rest, Ripk3, Shoc2, Sod3, Sos1, Tbc1d2b, Tbx21, Tlr2, Tlr3,
Tlr4, Tlr9, Tnf, Trem1, Vcam1, Vdr, Vip, Zfp862
